Organism: Homo sapiens
Source: Harmonizome dataset GO Biological Process Annotations 2015
Set type: biological process

Genes (101):
ABCC1, ABCD1, ACAA1, ACOT8, ACOX1, ACSL1, AKR1C2, AKR1C3, ALOX12, ALOX12B, ALOX15, ALOX15B, ALOX5, ALOX5AP, ALOXE3, AOPEP, CBR1, CD74, CYP1A1, CYP1A2, CYP1B1, CYP2A13, CYP2A6, CYP2A7, CYP2B6,
CYP2C18, CYP2C19, CYP2C8, CYP2C9, CYP2D6, CYP2E1, CYP2F1, CYP2J2, CYP2S1, CYP2U1, CYP4A11, CYP4F12, CYP4F2, CYP4F3, CYP4F8, DAGLA, DAGLB, DECR2, DEGS1, DPEP1, EDN1, EDN2, ELOVL2, ELOVL3, ELOVL5,
EPHX2, FADS1, FADS2, FADS3, FCER1A, GGT1, GGT5, GGT6, GGT7, GGTLC1, GGTLC2, GPX1, GPX4, HPGD, HPGDS, HSD17B4, LTA4H, LTC4S, MAPKAPK2, MGLL, MGST2, MIF, NCF1, PDPN, PLA2G10,
PLA2G1B, PLA2G4A, PLA2G4C, PLA2G4F, PLA2G5, PNPLA8, PRG3, PRXL2B, PTGDS, PTGES, PTGES2, PTGES3, PTGIS, PTGR1, PTGR2, PTGS1, PTGS2, RNPEP, RNPEPL1, SCP2, SPHK1, SSTR4, SYK, TBXAS1, TLR2,
TNFRSF1A

Set: unsaturated fatty acid metabolic process
The chemical reactions and pathways involving an unsaturated fatty acid, any fatty acid containing one or more double bonds between carbon atoms. (Gene Ontology, GO_0033559)
Link: http://amigo.geneontology.org/amigo/term/GO:0033559
